regulation of humoral immune response mediated by circulating immunoglobulin
Rattus norvegicus, Gene Ontology annotations

Any process that modulates the frequency, rate, or extent of a humoral immune response mediated by circulating immunoglobulin.

Identifier: GO:0002923
Parent terms: is a regulation of immunoglobulin mediated immune response; is a regulation of humoral immune response
Regulates: regulates humoral immune response mediated by circulating immunoglobulin
Child terms with annotated genes: negative regulation of humoral immune response mediated by circulating immunoglobulin (11); positive regulation of humoral immune response mediated by circulating immunoglobulin (8); regulation of complement activation, classical pathway (10)
Aspect: biological process
Evidence codes: ISO sequence orthology

Genes annotated directly (1):
- Ptprc (protein tyrosine phosphatase, receptor type, C): acts upstream of or within, ISO

Further genes annotated to more specific terms (19):
- C4bpa (complement component 4 binding protein, alpha)
- C4bpb (complement component 4 binding protein, beta)
- Cd46 (CD46 molecule)
- Cd46l1 (CD46 molecule like 1)
- Cd55 (CD55 molecule (Cromer blood group))
- Cr1l (complement C3b/C4b receptor 1 like)
- Cr2 (complement C3d receptor 2)
- Fcer2 (Fc epsilon receptor II)
- Fcgr2b (Fc gamma receptor 2B)
- Foxj1 (forkhead box J1)
- Gimap5 (GTPase, IMAP family member 5)
- Hpx (hemopexin)
- Lta (lymphotoxin alpha)
- Nod2 (nucleotide-binding oligomerization domain containing 2)
- Ptpn6 (protein tyrosine phosphatase, non-receptor type 6)
- Susd4 (sushi domain containing 4)
- Tnf (tumor necrosis factor)
- Trem2 (triggering receptor expressed on myeloid cells 2)
- Zp3r (zona pellucida 3 receptor)
